rheumatoid arthritis
Xenopus tropicalis, Alliance of Genome Resources disease annotations

An arthritis that is an autoimmune disease which attacks healthy cells and tissue located in joint.

Identifier: DOID:7148
Synonyms: atrophic arthritis; RA; rheumatic arthritis or polyarthritis
Parent terms: is a rheumatic disease; is a primary immunodeficiency disease; is a arthritis
Child terms with annotated genes: Sjogren's syndrome (57); adult-onset Still's disease (3); systemic juvenile rheumatoid arthritis (49)
Evidence codes: IEA electronic annotation

Associated genes (198):
- ncf2: implicated via orthology, IEA based on NCF2 (Hsa)
- mhc1-uba14: implicated via orthology, IEA based on HFE (Hsa)
- LOC108644479: implicated via orthology, IEA based on Crp (Rno)
- mhc1-uba13.3: implicated via orthology, IEA based on HFE (Hsa)
- LOC100491214: marker via orthology, IEA based on MMP3 (Hsa)
- mhc1-uba5: implicated via orthology, IEA based on HFE (Hsa)
- LOC100497039: implicated via orthology, IEA based on BTNL2 (Hsa)
- mhc1-uba7.6: implicated via orthology, IEA based on HFE (Hsa)
- mhc1-uba16.3: implicated via orthology, IEA based on HFE (Hsa)
- mbd4: implicated via orthology, IEA based on MBD4 (Hsa)
- LOC101731336: implicated via orthology, IEA based on PLAUR (Hsa)
- hif1a: marker via orthology, IEA based on HIF1A (Hsa)
- LOC101731430: implicated via orthology, IEA based on BTNL2 (Hsa)
- LOC100496876: implicated via orthology, IEA based on BTNL2 (Hsa)
- mhc1-uca: implicated via orthology, IEA based on HFE (Hsa)
- LOC100485074: implicated via orthology, IEA based on BTNL2 (Hsa)
- tyms (thymidylate synthetase): implicated via orthology, IEA based on TYMS (Hsa)
- LOC100497762: marker via orthology, IEA based on C3 (Hsa)
- acan: marker via orthology, IEA based on ACAN (Hsa)
- igf2: marker via orthology, IEA based on IGF2 (Hsa)
- mhc2-dab: implicated via orthology, IEA based on HLA-DRB1 (Hsa); IEA based on HLA-DQB1 (Hsa), HLA-DRB1 (Hsa)
- LOC105945166: implicated via orthology, IEA based on BTNL2 (Hsa)
- cxcr3.2: marker via orthology, IEA based on CXCR3 (Hsa)
- mhc1-uba16: implicated via orthology, IEA based on HFE (Hsa)
- vegfb: marker via orthology, IEA based on VEGFA (Hsa)
- hspa4: marker via orthology, IEA based on HSPA4 (Hsa)
- apcs.2: implicated via orthology, IEA based on Crp (Rno) | marker via orthology, IEA based on CRP (Hsa)
- ifng: implicated via orthology, IEA based on IFNG (Hsa)
- apcs.3: marker via orthology, IEA based on CRP (Hsa) | implicated via orthology, IEA based on Crp (Rno)
- LOC108646250: marker via orthology, IEA based on C3 (Hsa)
- tab3: marker via orthology, IEA based on TAB3 (Hsa)
- mhc1-uba4: implicated via orthology, IEA based on HFE (Hsa)
- mhc1-uba13: implicated via orthology, IEA based on HFE (Hsa)
- slc11a1 (solute carrier family 11 member 1): implicated via orthology, IEA based on SLC11A1 (Hsa)
- ca2 (carbonic anhydrase 2): implicated via orthology, IEA based on CA2 (Hsa)
- mhc1-uba7.2: implicated via orthology, IEA based on HFE (Hsa)
- bglap: marker via orthology, IEA based on BGLAP (Hsa)
- hspb1: marker via orthology, IEA based on HSPB1 (Hsa)
- stat3.2: implicated via orthology, IEA based on STAT3 (Hsa)
- LOC100497195: implicated via orthology, IEA based on BTNL2 (Hsa)
- il4r: implicated via orthology, IEA based on IL4R (Hsa)
- XB5886928 (uncharacterized XB5886928): implicated via orthology, IEA based on Crp (Rno)
- LOC116406854 (Fc receptor-like protein 5): marker via orthology, IEA based on FCGR1A (Hsa)
- gstm1: implicated via orthology, IEA based on GSTM1 (Hsa)
- LOC100490686: marker via orthology, IEA based on FCGR1A (Hsa)
- ptpn22: implicated via orthology, IEA based on PTPN22 (Hsa)
- mhc1-uaa: implicated via orthology, IEA based on HFE (Hsa)
- mhc1-uba15: implicated via orthology, IEA based on HFE (Hsa)
- mhc1-uba13.2: implicated via orthology, IEA based on HFE (Hsa)
- grk5: marker via orthology, IEA based on GRK5 (Hsa)
- mhc1-uba2.2: implicated via orthology, IEA based on HFE (Hsa)
- thbd: implicated via orthology, IEA based on THBD (Hsa)
- pik3r1: marker via orthology, IEA based on PIK3R1 (Hsa)
- LOC100490516: marker via orthology, IEA based on FCGR1A (Hsa)
- zfp36: implicated via orthology, IEA based on Zfp36 (Mmu)
- esco2 (establishment of sister chromatid cohesion N-acetyltransferase 2): marker via orthology, IEA based on ESCO2 (Hsa)
- syvn1: implicated via orthology, IEA based on SYVN1 (Hsa)
- LOC116406853: marker via orthology, IEA based on FCGR1A (Hsa)
- clec16a: implicated via orthology, IEA based on CLEC16A (Hsa)
- LOC100489750: implicated via orthology, IEA based on Crp (Rno)
- vdr: implicated via orthology, IEA based on VDR (Hsa)
- oprm1: implicated via orthology, IEA based on OPRM1 (Hsa)
- LOC100496615: marker via orthology, IEA based on ANG (Hsa)
- chrna7: marker via orthology, IEA based on Chrna7 (Rno)
- zap70: implicated via orthology, IEA based on Zap70 (Mmu)
- c4a: implicated via orthology, IEA based on C4B (Hsa)
- ca1: implicated via orthology, IEA based on CA1 (Hsa)
- LOC100494645: implicated via orthology, IEA based on Crp (Rno)
- eln1: implicated via orthology, IEA based on ELN (Hsa)
- LOC116412419: implicated via orthology, IEA based on PLAUR (Hsa)
- XB5810166: implicated via orthology, IEA based on Crp (Rno)
- vegfa: marker via orthology, IEA based on VEGFA (Hsa)
- mhc1-uba7.3: implicated via orthology, IEA based on HFE (Hsa)
- btn2a1: implicated via orthology, IEA based on BTNL2 (Hsa)
- casp7: marker via orthology, IEA based on CASP7 (Hsa)
- hspd1: marker via orthology, IEA based on HSPD1 (Hsa)
- il1b: marker via orthology, IEA based on IL1B (Hsa)
- apoa4: marker via orthology, IEA based on APOA4 (Hsa)
- LOC101731445: implicated via orthology, IEA based on BTNL2 (Hsa)
- tyrobp: marker via orthology, IEA based on Tyrobp (Rno)
- notch4: marker via orthology, IEA based on NOTCH4 (Hsa)
- nfkbil1: implicated via orthology, IEA based on NFKBIL1 (Hsa)
- fcrlb: marker via orthology, IEA based on FCGR1A (Hsa) | implicated via orthology, IEA based on FCGR2A (Hsa)
- LOC105946938: marker via orthology, IEA based on IL1B (Hsa)
- mmp9.2: marker via orthology, IEA based on MMP9 (Hsa)
- adipoq (adiponectin, C1Q and collagen domain containing): marker via orthology, IEA based on ADIPOQ (Hsa)
- LOC100497613: marker via orthology, IEA based on FCGR1A (Hsa)
- muc1 (mucin 1, cell surface associated): marker via orthology, IEA based on MUC1 (Hsa)
- XB5802829: marker via orthology, IEA based on ANG (Hsa)
- LOC100495215: implicated via orthology, IEA based on BTNL2 (Hsa)
- LOC100494460: marker via orthology, IEA based on FCGR1A (Hsa) | implicated via orthology, IEA based on FCGR2A (Hsa)
- LOC116406860: implicated via orthology, IEA based on FCGR2A (Hsa), FCGR3A (Hsa); IEA based on FCGR3A (Hsa) | marker via orthology, IEA based on FCGR1A (Hsa), FCGR3A (Hsa)
- mhc1-uba1.2: implicated via orthology, IEA based on HFE (Hsa)
- LOC100491968: marker via orthology, IEA based on C3 (Hsa)
- vim: implicated via orthology, IEA based on VIM (Hsa)
- ncf4: implicated via orthology, IEA based on NCF4 (Hsa)
- mhc1-uba7.4: implicated via orthology, IEA based on HFE (Hsa)
- fcgr1: implicated via orthology, IEA based on FCGR2A (Hsa) | marker via orthology, IEA based on FCGR1A (Hsa)
- LOC101733331: implicated via orthology, IEA based on BTNL2 (Hsa)
- mhc2-daa: implicated via orthology, IEA based on HLA-DQA1 (Hsa)
- mhc1-uda: implicated via orthology, IEA based on HFE (Hsa)
- nr3c1: marker via orthology, IEA based on Nr3c1 (Rno)
- grk6: marker via orthology, IEA based on GRK6 (Hsa)
- LOC101730495: implicated via orthology, IEA based on Crp (Rno)
- LOC100492134: marker via orthology, IEA based on C3 (Hsa)
- LOC101732815: marker via orthology, IEA based on FCGR1A (Hsa)
- crp.1: implicated via orthology, IEA based on Crp (Rno) | marker via orthology, IEA based on CRP (Hsa)
- mmp1: marker via orthology, IEA based on MMP1 (Hsa), MMP8 (Hsa)
- kif5a: implicated via orthology, IEA based on KIF5A (Hsa)
- LOC100495695: implicated via orthology, IEA based on BTNL2 (Hsa)
- sema3c (semaphorin 3C): marker via orthology, IEA based on SEMA3C (Hsa)
- gc: marker via orthology, IEA based on GC (Hsa)
- LOC100494132: marker via orthology, IEA based on FCGR1A (Hsa) | implicated via orthology, IEA based on FCGR2A (Hsa)
- slc22a5: implicated via orthology, IEA based on SLC22A4 (Hsa)
- LOC100489659: implicated via orthology, IEA based on Crp (Rno)
- LOC108648274: marker via orthology, IEA based on FCGR1A (Hsa)
- LOC100494525 (butyrophilin-like protein 10): implicated via orthology, IEA based on BTNL2 (Hsa)
- esr2: implicated via orthology, IEA based on ESR2 (Hsa)
- LOC105948365: implicated via orthology, IEA based on IL4R (Hsa)
- pdgfb: marker via orthology, IEA based on PDGFB (Hsa)
- LOC116406855: marker via orthology, IEA based on FCGR1A (Hsa)
- hgf: marker via orthology, IEA based on HGF (Hsa)
- tnfrsf1a: implicated via orthology, IEA based on TNFRSF1A (Hsa)
- tap2: implicated via orthology, IEA based on TAP2 (Hsa)
- LOC105948225: marker via orthology, IEA based on FCGR1A (Hsa)
- MGC108147: implicated via orthology, IEA based on Crp (Rno)
- LOC101731406: implicated via orthology, IEA based on PLAUR (Hsa)
- cebpb: marker via orthology, IEA based on CEBPB (Hsa)
- LOC101733514 (selection and upkeep of intraepithelial T-cells protein 1): implicated via orthology, IEA based on BTNL2 (Hsa)
- mhc1-uba6: implicated via orthology, IEA based on HFE (Hsa)
- LOC100497914: marker via orthology, IEA based on C3 (Hsa)
- irf5 (interferon regulatory factor 5): implicated via orthology, IEA based on IRF5 (Hsa)
- mbd2: marker via orthology, IEA based on MBD2 (Hsa)
- kat2b: marker via orthology, IEA based on KAT2B (Hsa)
- fas: implicated via orthology, IEA based on FAS (Hsa)
- LOC101734099: marker via orthology, IEA based on C3 (Hsa)
- bpil: marker via orthology, IEA based on LBP (Hsa)
- plg (plasminogen): marker via orthology, IEA based on LPA (Hsa)
- LOC100497748: implicated via orthology, IEA based on THBD (Hsa)
- mmp14: implicated via orthology, IEA based on Mmp14 (Mmu)
- ncf1: implicated via orthology, IEA based on Ncf1 (Rno)
- ccr2: implicated via orthology, IEA based on CCR1 (Hsa), CCR5 (Hsa); IEA based on CCR5 (Hsa) | marker via orthology, IEA based on CCR3 (Hsa)
- c3 (complement C3): marker via orthology, IEA based on C3 (Hsa)
- LOC101733623 (selection and upkeep of intraepithelial T-cells protein 2): implicated via orthology, IEA based on BTNL2 (Hsa)
- LOC100492966: marker via orthology, IEA based on C3 (Hsa)
- LOC100485233: implicated via orthology, IEA based on BTNL2 (Hsa)
- LOC100490728: implicated via orthology, IEA based on HFE (Hsa)
- mthfr (methylenetetrahydrofolate reductase (NAD(P)H)): implicated via orthology, IEA based on MTHFR (Hsa)
- azgp1 (provisional): implicated via orthology, IEA based on HFE (Hsa)
- dnase2: implicated via orthology, IEA based on Dnase2a (Mmu)
- il20: marker via orthology, IEA based on IL20 (Hsa)
- lrrk2: marker via orthology, IEA based on LRRK2 (Hsa)
- LOC100487769 (C-reactive protein): implicated via orthology, IEA based on Crp (Rno)
- tab2: marker via orthology, IEA based on TAB2 (Hsa)
- crp.2: implicated via orthology, IEA based on Crp (Rno) | marker via orthology, IEA based on CRP (Hsa)
- kmt2c: implicated via orthology, IEA based on Kmt2c (Rno)
- mhc1-uba12: implicated via orthology, IEA based on HFE (Hsa)
- tnf: marker via orthology, IEA based on TNF (Hsa) | implicated via orthology, IEA based on TNF (Hsa), Tnf (Mmu)
- ciita: implicated via orthology, IEA based on CIITA (Hsa)
- LOC100490829: implicated via orthology, IEA based on Crp (Rno)
- cast: implicated via orthology, IEA based on CAST (Hsa)
- foxo3: marker via orthology, IEA based on FOXO3 (Hsa)
- XB5960289: marker via orthology, IEA based on FCGR1A (Hsa) | implicated via orthology, IEA based on FCGR2A (Hsa)
- cd40: implicated via orthology, IEA based on CD40 (Hsa)
- pla2g7: marker via orthology, IEA based on PLA2G7 (Hsa)
- adamts5 (ADAM metallopeptidase with thrombospondin type 1 motif 5): marker via orthology, IEA based on ADAMTS5 (Hsa)
- LOC116406732: marker via orthology, IEA based on FCGR1A (Hsa)
- LOC101733573: implicated via orthology, IEA based on BTNL2 (Hsa)
- epas1 (endothelial PAS domain protein 1): marker via orthology, IEA based on EPAS1 (Hsa)
- mhc1-uba7.5: implicated via orthology, IEA based on HFE (Hsa)
- cd80: marker via orthology, IEA based on CD80 (Hsa)
- LOC100489735: marker via orthology, IEA based on MMP3 (Hsa), MMP8 (Hsa); IEA based on MMP3 (Hsa)
- LOC100489587: implicated via orthology, IEA based on Crp (Rno)
- ptgs2: implicated via orthology, IEA based on PTGS2 (Hsa)
- slc22a4: implicated via orthology, IEA based on SLC22A4 (Hsa)
- adamts4: marker via orthology, IEA based on ADAMTS4 (Hsa)
- il6st: implicated via orthology, IEA based on Il6st (Mmu)
- btnl8: implicated via orthology, IEA based on BTNL2 (Hsa)
- hspa5 (heat shock protein family A (Hsp70) member 5): marker via orthology, IEA based on HSPA5 (Hsa)
- mr1l: implicated via orthology, IEA based on HFE (Hsa)
- LOC100491547: marker via orthology, IEA based on MMP8 (Hsa)
- LOC100496798: implicated via orthology, IEA based on BTNL2 (Hsa)
- fcrla: marker via orthology, IEA based on FCGR1A (Hsa) | implicated via orthology, IEA based on FCGR2A (Hsa)
- mhc1-uba13.4: implicated via orthology, IEA based on HFE (Hsa)
- mhc1-uba16.2: implicated via orthology, IEA based on HFE (Hsa)
- ccn1: marker via orthology, IEA based on CCN1 (Hsa)
- hsp90aa1: marker via orthology, IEA based on HSP90AA1 (Hsa), Hsp90aa1 (Rno)
- edn1: implicated via orthology, IEA based on EDN1 (Hsa)
- dnmt1: marker via orthology, IEA based on DNMT1 (Hsa)
- hnrnpa2b1 (heterogeneous nuclear ribonucleoprotein A2/B1): implicated via orthology, IEA based on Hnrnpa2b1 (Rno)
- gstt1 (glutathione S-transferase theta 1): implicated via orthology, IEA based on GSTT1 (Hsa)
- hspa9: marker via orthology, IEA based on HSPA9 (Hsa)
- npsr1: implicated via orthology, IEA based on NPSR1 (Hsa)
- stat3: implicated via orthology, IEA based on STAT3 (Hsa)
- il10: implicated via orthology, IEA based on IL10 (Hsa)
- itpa: implicated via orthology, IEA based on ITPA (Hsa)
- LOC116406858: marker via orthology, IEA based on FCGR1A (Hsa), FCGR3A (Hsa) | implicated via orthology, IEA based on FCGR3A (Hsa); IEA based on FCGR2A (Hsa), FCGR3A (Hsa)
- LOC116406716: implicated via orthology, IEA based on TAP2 (Hsa)

Further genes annotated to more specific terms (44):
- nfkbia (NFKB inhibitor alpha)
- ccr7 (C-C motif chemokine receptor 7)
- nefl (neurofilament light chain)
- LOC116412004 (mucin-16-like)
- map3k14 (mitogen-activated protein kinase kinase kinase 14)
- id3 (inhibitor of DNA binding 3, HLH protein)
- rorc (RAR related orphan receptor C)
- satb1 (SATB homeobox 1)
- tnfsf13b (TNF superfamily member 13b)
- e2f1 (E2F transcription factor 1)
- apoe (apolipoprotein E)
- cyp1a1 (cytochrome P450 family 1 subfamily A member 1)
- lacc1 (laccase (multicopper oxidoreductase) domain containing 1)
- tgfb1 (transforming growth factor beta 1)
- selp (selectin P)
- LOC108647333 (mucin-2-like)
- hmox1 (heme oxygenase 1)
- lta (lymphotoxin alpha)
- cd40lg (CD40 ligand (TNF superfamily, member 5, hyper-IgM syndrome))
- il6r (interleukin 6 receptor)
- hnrnph1 (heterogeneous nuclear ribonucleoprotein H1)
- st14 (suppression of tumorigenicity 14)
- stat4 (signal transducer and activator of transcription 4)
- txlna (taxilin alpha)
- slc26a2 (solute carrier family 26 member 2)
- pon2 (paraoxonase 2)
- thbs1 (thrombospondin 1)
- gdnf (glial cell derived neurotrophic factor)
- mbl2 (mannose binding lectin 2)
- bdnf (brain-derived neurotrophic factor)
- mif (macrophage migration inhibitory factor)
- cyp19a1 (cytochrome P450 family 19 subfamily A member 1)
- ctla4 (cytotoxic T-lymphocyte associated protein 4)
- LOC100494903 (intercellular adhesion molecule 5)
- sell (selectin L)
- muc19 (mucin 19, oligomeric)
- aire (autoimmune regulator)
- LOC100494743 (intercellular adhesion molecule 5)
- LOC105947414 (adapter protein CIKS)
- il6 (interleukin 6)
- muc5ac (mucin 5AC, oligomeric mucus/gel-forming)
- il18 (interleukin 18 gene 1)
- LOC100496716 (interleukin-18)
- sh2d2a (SH2 domain containing 2A)
